synaptic vesicle
Sus scrofa, Gene Ontology annotations

A secretory organelle, typically 50 nm in diameter, of presynaptic nerve terminals; accumulates in high concentrations of neurotransmitters and secretes these into the synaptic cleft by fusion with the 'active zone' of the presynaptic plasma membrane.

Identifier: GO:0008021
Parent terms: is a exocytic vesicle; part of presynapse
Child terms with annotated genes: synaptic vesicle membrane (79)
Aspect: cellular component
Evidence codes: IBA biological aspect of ancestor; IEA electronic annotation; ISS sequence or structural similarity

Genes annotated directly (7):
- KIRREL3 (kirre like nephrin family adhesion molecule 3): part of, IEA
- MT3 (metallothionein 3): located in, ISS
- SYT12 (synaptotagmin 12): colocalizes with, IEA
- LAMP5 (lysosomal associated membrane protein family member 5): is active in, IEA
- CDK16 (cyclin dependent kinase 16): colocalizes with, IBA
- RAB3A (RAB3A, member RAS oncogene family): is active in, IBA | located in, IEA; ISS
- AP1B1 (adaptor related protein complex 1 subunit beta 1): is active in, IEA

Genes annotated directly: is active in, IBA (22):
- A0A287AA37
- A0A287B0H3
- AMPH (amphiphysin)
- AP2M1 (adaptor related protein complex 2 subunit mu 1)
- BDNF (brain derived neurotrophic factor)
- BIN1 (bridging integrator 1)
- NGF (nerve growth factor)
- NTF3 (neurotrophin 3)
- NTF4 (neurotrophin 4)
- PPP1R21 (protein phosphatase 1 regulatory subunit 21)
- RAB3B (RAB3B, member RAS oncogene family)
- RAB3D (RAB3D, member RAS oncogene family)
- SEPTIN1 (septin 1)
- SEPTIN4 (septin 4)
- SLC6A17 (solute carrier family 6 member 17)
- SNAP91 (synaptosome associated protein 91)
- STX12 (syntaxin 12)
- STX7 (syntaxin 7)
- SYNGR1 (synaptogyrin 1)
- SYNGR2 (synaptogyrin 2)
- SYNGR4 (synaptogyrin 4)
- TPRG1L (tumor protein p63 regulated 1 like)

Genes annotated directly: located in, IEA (30):
LRRK2, SV2A, SYNPR, COPS5, TRAPPC4, SYN1, PPT1, LAMP1, CADM1, SYN2, SYPL2, GRIN2A, SYN3, TMED9, CLN3, GIPC1, RABAC1, SYPL1, RNF112, NCSTN, TH, SV2C, SLC17A8, PRRT2, DISC1,
SV2B, TRIM9, ROGDI, SYT1, SYP

Genes annotated directly: is active in, IBA | located in, IEA (8):
CLCN3, COPS4, LGI3, SEPTIN5, SNAPIN, STON2, SYNGR3, TMEM230

Further genes annotated to more specific terms (62):
- ATM (ATM serine/threonine kinase)
- RAB5A (RAB5A, member RAS oncogene family)
- MCTP2 (multiple C2 and transmembrane domain containing 2)
- ATP6V1G2 (ATPase H+ transporting V1 subunit G2)
- SVOP (SV2 related protein)
- SLC9B2 (solute carrier family 9 member B2)
- PHAF1 (phagosome assembly factor 1)
- PTPRF (protein tyrosine phosphatase receptor type F)
- CPLX3 (complexin 3)
- BORCS5 (BLOC-1 related complex subunit 5)
- ATP6V0A1 (ATPase H+ transporting V0 subunit a1)
- ATP6AP2 (ATPase H+ transporting accessory protein 2)
- SEMA4C (semaphorin 4C)
- STX1A (syntaxin 1A)
- UNC13C (unc-13 homolog C)
- SYT8 (synaptotagmin 8)
- SLC17A7 (solute carrier family 17 member 7)
- ANP32E (acidic nuclear phosphoprotein 32 family member E)
- SYT13 (synaptotagmin 13)
- ATP6V1G1 (ATPase H+ transporting V1 subunit G1)
- ATP2B1 (ATPase plasma membrane Ca2+ transporting 1)
- DLG2 (discs large MAGUK scaffold protein 2)
- ATP6V1F (ATPase H+ transporting V1 subunit F)
- UNC13A (unc-13 homolog A)
- OTOF (otoferlin)
- PHF24 (PHD finger protein 24)
- SYT2 (synaptotagmin 2)
- MCTP1 (multiple C2 and transmembrane domain containing 1)
- ATP6V1G3 (ATPase H+ transporting V1 subunit G3)
- SLC32A1 (solute carrier family 32 member 1)
- TAFA4 (TAFA chemokine like family member 4)
- CLTA (clathrin light chain A)
- SLC18B1 (solute carrier family 18 member B1)
- ICA1 (islet cell autoantigen 1)
- RPH3A (rabphilin 3A)
- ATP6V0C (ATPase H+ transporting V0 subunit c)
- BTBD8 (BTB domain containing 8)
- SYT5 (synaptotagmin 5)
- BCL2L1 (BCL2 like 1)
- DTNBP1 (dystrobrevin binding protein 1)
- SLC35D3 (solute carrier family 35 member D3)
- ARPC2 (actin related protein 2/3 complex subunit 2)
- FGD4 (FYVE, RhoGEF and PH domain containing 4)
- SLC17A6 (solute carrier family 17 member 6)
- TMEM163 (transmembrane protein 163)
- ATP6V1C1 (ATPase H+ transporting V1 subunit C1)
- ATP6V1B2 (ATPase H+ transporting V1 subunit B2)
- SLC18A3 (solute carrier family 18 member A3)
- DOC2A (double C2 domain alpha)
- RAB26 (RAB26, member RAS oncogene family)
- SYT7 (synaptotagmin 7)
- SLC17A5 (solute carrier family 17 member 5)
- SLC18A2 (solute carrier family 18 member A2)
- GPR151 (G protein-coupled receptor 151)
- SYT9 (synaptotagmin 9)
- SLC35F1 (solute carrier family 35 member F1)
- SCAMP5 (secretory carrier membrane protein 5)
- SYNDIG1 (synapse differentiation inducing 1)
- SNCA (synuclein alpha)
- SLC35G2 (solute carrier family 35 member G2)
- SCAMP1 (secretory carrier membrane protein 1)
- SLC18A1 (solute carrier family 18 member A1)
